Organism: Mus musculus
Source: Gene Ontology annotations
Aspect: biological process
Evidence codes: IDA direct assay

Genes annotated directly (1):
- Fkbp10 (FK506 binding protein 10): acts upstream of or within, IDA PMID:7493967

Further genes annotated to more specific terms (15):
Crtap, Egln2, Egln3, Ero1a, Ero1b, Ogfod1, P3h2, P4ha1, P4ha2, P4hb, Pin1, Pin1rt1, Ppia, Ppil1, Prdx4

GO term: peptidyl-proline modification
The modification of peptidyl-proline.
Identifier: GO:0018208
Parent terms: is a protein modification process
Child terms with annotated genes: protein peptidyl-prolyl isomerization (4); peptidyl-proline hydroxylation (11)
